ZNF705B (zinc finger protein 705B)
Homo sapiens, ChEA3 tissue library, endocrine glands

Content: genes co-expressed with the factor in samples of this tissue

Co-expressed genes (300):
STSP1 NF1P12 OCM2 MBD3L2 RP11-776K3.1 CDY6P SUN5 RP11-113D6.3 NANOS2 SLC9B1P2 SLC9B1P1 NOS2P1 SLC6A6P1 RP11-578F21.4 RP11-626K17.5 AC090960.1 GARIN3P1 RP11-551G24.3 RP11-588D3.1 KRT36 RP11-529A4.9 RP11-449D8.3 OOSP2 RP11-639F1.2 RP11-358N4.5
RP11-109E12.4 KRTAP12-1 RNASEH2CP1 RP11-1081L13.5 PRAMEF34P MMP26 GS1-388B5.3 RP11-1360M22.2 CICP24 AP000949.1 AC012354.8 RP11-107G24.3 OR2Z1 RP11-432M8.5 RP11-207F8.1 OR2AT4 RP11-261C10.8 LILRP2 RP11-809H16.3 MTATP6P15 THAP12P6 KRT18P18 AC006335.2 RP11-321E2.2 VCY
VCY1B RP11-1110J8.1 LYPD2 KRT18P62 RFESDP1 CT45A5 MTCO3P15 H1-7 BDP1P FAM187B MAGEB6 PRG2 RP3-389A20.5 OR51B6 MTCO1P52 FTLP13 AC009945.4 ADAM20P2 CSPG4P4Y RP1-85D24.2 PTPN2P1 CICP17 KRTAP5-5 CSPG4P3Y RP11-101E19.8
SETP10 LIM2 FOXD4L4 AP000889.1 RPL23AP21 RP11-333E13.2 SNRPGP15 XXYAC-YM21GA2.1 RP11-492I2.1 CTC-479C5.6 RPL18AP14 ELL2P2 Z95704.3 RP11-676F20.2 RP11-432B6.3 NANOGP5 FDPSP6 AGGF1P10 RP11-110J1.2 RP11-75A9.1 CYCSP34 CALM1P1 TAS1R2 RP11-44N12.4 MTATP6P3
RP11-433C9.3 AGGF1P1 RP11-332L8.1 DEFB122 RP4-535B20.2 NCAPGP1 RP11-558F24.2 GS1-124K5.9 RP13-638C3.6 TPM3P1 SI PKD2L1 RP11-157L3.9 NMUR2 VN1R110P ASS1P7 RP5-837I24.5 SLC9B1P4 IRGC UNC93B6 RP11-267D19.2 RP11-375N15.1 KRT18P63 RP11-616K22.1 GOLGA6L6
NPM1P8 CYCSP51 PARP4P1 RP11-344N10.4 ASCL3 KNOP1P2 PCDHB3 GUCA1B RP11-1180F24.1 ANXA2R PPP3R2 RPL7P61 SLC25A31 KCNK4 KRT8P15 RP4-682C21.2 RP3-405J10.5 NIP7P3 BPIFA3 BNIP3P26 CTD-2262B20.1 PPP1R26P4 RPTN RNASE7 TRIM43B
REG1CP RPS3AP44 AC005477.1 BCAS2P1 CTD-2054N24.1 ZNF603P RP11-582E3.4 KRT33B GPR20 RPL21P5 TRPV5 ZNF658B RP11-552E4.3 TSPAN16 ANGPTL3 AC012513.4 CNOT7P2 ATP5MGP4 RPS3AP54 SVOPL ABCF2P1 RP11-505K9.3 RP11-15B17.2 AC008850.3 CICP9
OR52E7P GPAA1P1 AOX3P FAM217A CHRNA10 IL1RAPL2 PTP4A1P7 AC093162.5 RP11-566K19.9 NPM1P29 AQP12B GSTA6P PRSS57 RP3-477O4.5 RPL7L1P11 ALG1L14P RP11-89K10.2 RP11-278L15.7 TAAR1 UQCRFS1P3 SLC6A10P RP11-1166P10.6 SYT10 RPL7AP60 RP11-488L18.3
CLCA4 KRT8P4 MRPL49P1 RP11-526D8.11 ATP5F1AP8 ABC12-47964100C23.1 RP11-643G16.3 CBLN2 FAM201B HNRNPA1P35 SERPIND1 MTND5P11 PSMD10P1 KRTAP1-5 FRG1EP DLX4 AC004754.3 PPIAP9 DPP3P2 KCNK9 UNG CLUHP4 GOLGA6L2 SPMAP2 RP1-85D24.3
ORM1 ACSM3 HNRNPA1P74 DNM1P34 METTL24 LYG1 C10orf88 C19orf18 TNPO1P1 EID3 NRL RP4-682E18.1 PRSS33 TCEA1P4 ZNF658 HSPD1P10 ANKRD35 CRHBP RPL23AP97 OR1F12P SULT4A1 RP11-1134I14.2 AK2P2 GSTA10P RP11-410L14.1
AIMP1P1 COL25A1 TTC8 TMEM232 POM121L9P AL138479.3 RPL7P7 ABHD17AP1 LIN28AP1 FAM9A FAM47C CH17-13I23.1 OSGEPL1 CHRNA6 RP4-641G12.3 BBS12 ACSM1 CHRM3 ADM5 FOXB1 IFNW1 FXYD4 AC017035.2 HSPD1P3 INSL3
ZSWIM5 ZNF454 HTATIP2 BMS1P12 TUBB8P11 AC010150.1 MFF ATG4C SHLD2P3 TRIM32 SPTSSB MRPL48P1 MRPS16P2 YPEL4 ARL4AP2 RP11-56B16.1 ZNF444P1 AK3 MTND2P32 RPS10P28 EIF4E LDAH CDO1 PLET1 RP11-434I12.5
